# CHiP RNF2-22325148

Organism: Mus musculus
Source: Enrichr library ESCAPE
Set type: gene sets from embryonic stem cell studies: binding targets, perturbation responses, interactions and screen hits
Resource: http://www.maayanlab.net/ESCAPE/

Genes (1919):
1700001O22Rik, 1700029F12Rik, 1700067P10Rik, 2310011J03Rik, 2510009E07Rik, 40971, 4632433K11Rik, 4933428G20Rik, 9130024F11Rik, A1bg, A730035I17Rik, Aacs, Aasdh, Loricrin, Aass, Aatk, AB041550, Abcg4, Abhd15, Abhd5, Abhd8, Abtb2, Abtb3, Acan, Ace, Ache,
Ccr10, Acp1, Acr, Acta1, Adam11, Adam12, Adam15, Adam33, Adamts15, Adamts17, Adamts19, Adamts2, Adamts20, Adamts5, Adamts1, Adamts7, Adamts8, Adamtsl5, Adarb1, Adcy1, Adcy3, Adcy5, Adcy6, Adcy8, Adcy9, Adcyap1,
Adgra2, Adgrb1, Adgrb2, Adgrl2, Adgrl3, Adm, Adora1, Adra1a, Adra1d, Adra2a, Adra2b, Adra2c, Adrb1, Adrb3, Adss1, Aebp1, AF529169, Aff3, Agap2, Ahsa1, AI314180, AI314831, AI464131, AI593442, AI595406,
AI646023, AIM1, Ajap1, Ajm1, Ak5, Akt1, Alcam, Aldh1a2, Aldh1a3, Aldoart2, Alk, Alkbh3, Alx1, Alx3, Alx4, Amer2, Amigo1, Amn, Ank1, Ankrd33, Ankrd33b, Ankrd34a, Ankrd34b, Ankrd63, Ankrd9,
Apaf1, Apba1, Apba2, Apeh, App, Aqp2, Aqp5, Ar, Arg2, Arhgap20, Arhgap31, Arhgap6, Arhgap9, Arhgef26, Arhgef4, Arhgef7, Arl14epl, Arl4c, Arpp21, Arx, Ascl1, Ascl2, Asic1, Asic2, Bnc1, Asic4,
Aspdh, Astn2, Atad2b, Atf3, Atg9b, Atoh1, Atoh8, Atp10a, Atp2a3, Atp6v1c2, Atp8b1, Atxn1, Avp, Avpi1, Avpr1a, AW121567, AW146242, Axin2, B3galt6, B3gat2, B3gnt6, B4galnt1, B4galnt2, Bach2, Bahcc1,
Bahd1, Barhl1, Barhl2, Barx1, Barx2, BB014433, BC020535, BC021891, BC024479, BC048671, BC050777, BC061194, BC062109, BC068157, Bcan, Bcat1, Bcl11a, Bcl11b, Bcl2l11, Bcor, Bcr, Bdnf, Bean1, Bhlha9, Bhlhe22,
Bhlhe23, Bhlhe41, Bicc1, Bin1, Bmi1, Bmp1, Bmp2, Bmp3, Bmp4, Bmp6, Bmp7, Bmp8b, Bmper, Bnip3, Boll, Brsk2, Bsx, Btbd17, Bub3, C1ql1, C1ql2, C1ql3, C1ql4, C1qtnf4, C2cd4c,
C2cd4d, Ca10, Ca11, Ca15, Ca7, Cables1, Cabp7, Cachd1, Cacna1b, Cacna1d, Cacna1e, Cacna1g, Cacna1h, Cacna1i, Cacna2d1, Cacna2d2, Cacna2d3, Cacnb2, Cacnb3, Cacnb4, Cacng4, Cadm2, Cadm4, Cadps2, Calcoco1,
Caln1, Camk1d, Camk2b, Camk2d, Camk2n1, Camk2n2, Camk4, Camkk1, Card10, Caskin1, Casz1, Catsperz, Cavin1, Cavin3, Cbfa2t3, Cbln1, Cbln2, Cbln4, Cbr3, Cbx4, Cbx8, Ccbe1, Ccdc174, Ccdc177, Ccdc178,
Ccdc9b, Ccnd2, Ccno, Cd14, Cd151, Cd248, Cd24a, Cd83, Cdc42ep1, Cdc50b, Cdh11, Cdh13, Cdh2, Cdh22, Cdh23, Cdh4, Cdh6, Cdh8, Cdk1, Cdk14, Cdk3, Cdk5r2, Cdk6, Cdkn1c, Cdkn2a,
Cdkn2c, Cdx1, Cdx2, Cdx4, Cebpa, Cebpb, Celf4, Celsr1, Celsr2, Celsr3, Cep135, Cgas, Ch25h, Chd2, Chd3, Chd5, Chrdl2, Chrm2, Chrm3, Chrm4, Chrna10, Chrnd, Chst11, Chst15, Chst2,
Chst3, Chst7, Chst8, Chsy3, Cibar2, Cilp2, Cimap1b, Cimap1c, Cited1, Cited4, CK137956, Clcf1, Cldn10, Cldn18, Cldn23, Cldn3, Cldn5, Clec11a, Clic6, Clmp, Clstn1, Clstn2, Cnih3, Cnksr2, Cnnm1,
Cnnm2, Cnppd1, Cnr1, Cntn1, Cobll1, Coch, Col12a1, Col13a1, Col14a1, Col15a1, Col19a1, Col26a1, Col27a1, Col2a1, Col4a2, Col5a1, Col8a2, Colgalt2, Commd3, Comp, Corin, Coro2a, Coro6, Cpeb1, Cpeb2,
Cpeb3, Cpm, Cpne2, Cpne5, Cpne7, Cpped1, Cpvl, Crabp1, Creb3l1, Crhr1, Crim1, Crisp4, Crlf1, Crmp1, Crtac1, Crtc1, Cryba2, Csf1, Csmd1, Csmd3, Cstad, Ctdp1, Ctdspl, Ctif, Ctnnd2,
Cttnbp2, Cux1, Cxcl11, Cxcl12, Cxcl14, Cxcr3, Cxcr4, Cxxc4, Cxxc5, Cygb, Cyp1b1, Cyp26a1, Cyp26b1, Cyp26c1, Cyp27b1, Cyp46a1, Cys1, D11BWG0517E, D430041D05Rik, Dab1, Dab2ip, Dach1, Dact1, Dbndd2, Dbx1,
Dcp1b, Ddah1, Ddn, Ddr1, Deaf1, Dedd2, Dennd5b, Des, Dgat2, Dgkz, Dguok, Dhh, Dhx15, Dhx57, Dio3, Dio3os, Dipk1c, Disc1, Disp2, Dkk2, Dlgap1, Dlgap2, Dlgap4, Dlk1, Dlk2,
Dll1, Dll4, Dlx1, Dlx1as, Dlx2, Dlx3, Dlx4, Dlx5, Dlx6, Dlx6os1, Dlx6os2, Dmbx1, Dmrt1, Dmrt2, Dmrt3, Dmrta2, Dmwd, Dnaja4, Dnajc22, Dnm3, Doc2a, Doc2b, Dock10, Dock3, Dock8,
Dok6, Dpf3, Dpysl5, Draxin, Drd4, Drd5, Drgx, Dscam, Dscaml1, Dsp, Dtx1, Dtx4, Duoxa2, Dusp15, Dusp26, Dusp4, Dusp7, Dusp8, Ebf1, Ebf2, Ebf4, Ecel1, Edn2, Efhd1, Efl1,
Efna3, Efna5, Efnb2, Egfr, Egln3, Egr2, Egr3, Egr4, Eif4e3, Elfn1, Elfn2, Elovl3, Elovl4, Emilin3, Emx1, Emx2, En1, En2, Engase, Enpp1, Entrep2, Eomes, Epas1, Nbl1, Epb41l3,
Epb41l4b, Epha10, Epha4, Epha5, Epha6, Epha7, Epha8, Ephb1, Ephb2, Ephb3, Epm2aip1, Epor, Erbb4, Erh, Esam, Espn, Esrp1, Esrp2, Esrrb, Esrrg, Eva1c, Evx1, Evx2, Exoc3l4, Extl1,
Eya2, Eya4, F12, F9, Fam110d, Fam131b, Fam163a, Fam181b, Fam184a, Fam20c, Fam43b, Fam53b, Fam78a, Fam78b, Fam89a, Farp1, Fat3, Fat4, Fbn1, Fbn2, Fbxo16, Fbxo2, Fbxo32, Fbxo41, Fcrlb,
Fev, Fezf2, Ffar4, Fgf11, Fgf12, Fgf15, Fgf16, Fgf18, Fgf2, Fgf3, Fgf5, Fgf8, Fgf9, Fgfr2, Fgfr3, Fhdc1, Fhod3, Fibcd1, Fjx1, Fli1, Flnc, Flrt2, Flt1, Flt3, Fmnl1,
Fndc5, Fosl2, Foxa1, Foxa2, Foxb1, Foxb2, Foxc1, Foxc2, Foxd1, Foxd2, Foxd3, Foxd4, Foxe1, Foxe3, Foxf1, Foxf2, Foxg1, Foxi3, Foxl1, Foxl2, Foxl2os, Foxo6, Foxp2, Foxp4, Foxq1,
Fras1, Frat1, Frem2, Frmpd3, Frrs1l, Frzb, Fst, Fstl4, Fut4, Fxyd4, Fxyd7, Fzd1, Fzd10, Fzd2, Fzd4, Fzd8, Fzd9, Gab1, Gab2, Gabbr2, Gabra2, Gabra4, Gabra5, Gad1, Gad2,
Gadd45g, Gal3st1, Gal3st3, Galnt12, Galnt14, Galnt16, Galnt17, Galnt3, Galnt6, Galr1, Galr2, Gas1, Gata2, Gata3, Gata3os, Gata4, Gata5, Gata6, Gbx1, Gbx2, Gcgr, Gdf10, Gdf11, Gdf6, Gdf7,
Gdi2, Gdnf, Gdpd5, Gfi1, Gfra1, Gfra2, Gfra4, Ghsr, Gja3, Gjb2, Gjc2, Gjd3, Glis1, Glis3, Glul, Gm1527, Gm266, Gm2670, Gm4952, Gm5069, Gm5089, Gmppa, Gna14, Gnai1, Gnal,
Gnas, Gnat1, Gng4, Gng7, Gns, Gp1bb, Gp5, Gpat3, Gpc6, Gpd1l, Gpr12, Gpr132, Gpr135, Gpr150, Gpr153, Gpr161, Gpr171, Gpr176, Gpr25, Gpr27, Gpr37, Gpr45, Gpr50, Gpr6, Gpr88,
Gprc5b, Gprc5c, Gprin1, Gpx8, Grb10, Grem1, Grhl2, Grid1, Grid2, Grik1, Grik3, Grin2a, Grin2b, Grin2c, Grin3a, Grip1, Grm4, Grm6, Grm7, Grm8, Grwd1, Gsc, Gsc2, Gse1, Gsg1l,
Gsx1, Gsx2, Gtpbp3, Gucy1b2, Gucy2e, Gxylt2, H2-Ab1, H2-K1, H2-Q10, Hand1, Hand2, Hapln2, Hapln4, Hcn4, Hcrtr1, Hdac7, Hdgfl3, Hecw2, Helt, Hes2, Hes5, Hes7, Hey2, Hhipl1, Hic1,
Hivep2, Hlcs, Hlx, Hmga2, Hmx1, Hmx2, Hmx3, Hnf1b, Homer2, Hopx, Hoxa1, Hoxa10, Hoxa11, Hoxa13, Hoxa2, Hoxa3, Hoxa4, Hoxa5, Hoxa6, Hoxa7, Hoxa9, Hoxb1, Hoxb13, Hoxb2, Hoxb3,
Hoxb4, Hoxb6, Hoxb7, Hoxb8, Hoxb9, Hoxc10, Hoxc11, Hoxc12, Hoxc13, Hoxc4, Hoxc5, Hoxc6, Hoxc8, Hoxc9, Hoxd1, Hoxd10, Hoxd11, Hoxd12, Hoxd13, Hoxd3, Hoxd4, Hoxd8, Hoxd9, Hr, Hrh3,
Hrk, Hs3st2, Hs3st3a1, Hs3st3b1, Hs3st5, Hs6st2, Hs6st3, Hsd17b1, Hsd17b12, Hsf4, Hsf5, Hspa2, Hspb1, Htr1a, Htr1b, Htr5b, Htr6, Htr7, Htra1, Htra4, Hunk, Iba57, Ibtk, Icam5, Id2,
Id4, Ier5, Iffo2, Ift80, Igdcc4, Igf2, Igf2os, Igfbp3, Igfbp4, Igfbp5, Igfbpl1, Igsf21, Ihh, Ikzf1, Ikzf3, Il15ra, Ina, Inhbb, Insl3, Insm1, Insm2, Insyn1, Ints15, Iqgap2, Iqsec3,
Irf2, Irf4, Irf5, Irgc, Irs1, Irs2, Irs4, Irx1, Irx2, Irx3, Irx4, Irx5, Irx6, Isg15, Isl1, Isl2, Islr2, Ism1, Itpka, Itpr2, Itprip, Itpripl2, Jag1, Jag2, Jak1,
Jazf1, Jdp2, Jph1, Jph2, Jph3, Jph4, Kazald1, Kbtbd13, Kcna1, Kcna2, Kcna3, Kcna6, Kcnab3, Kcnb1, Kcnc1, Kcnc2, Kcnc4, Kcnd2, Kcnd3, Kcnf1, Kcng3, Kcnh3, Kcnj11, Kcnj12, Kcnj3,
Kcnj4, Kcnj8, Kcnj9, Kcnk1, Kcnk10, Kcnk12, Kcnk13, Kcnk2, Kcnk3, Kcnk4, Kcnk9, Kcnma1, Kcnn1, Kcnn2, Kcnq1, Kcnq2, Kcnq4, Kcnq5, Kcnrg, Kcns1, Kcns3, Kctd1, Kctd12, Kctd15, Kctd8,
Kdr, Kif13b, Kif1a, Kif26a, Kif26b, Kirrel3, Kiss1r, Kiz, Kl, Klf13, Klf14, Klhdc8a, Klhl14, Klhl30, Klhl31, Klhl40, Mafa, Klrg2, Kncn, Kremen2, L3mbtl2, L3mbtl3, Lad1, Lancl3, Lats2,
Lbh, Lbx1, Lbx2, Ldlrad4, Lef1, Lemd1, Lfng, Lgi3, Lgr5, Lhfpl3, Lhx1, Lhx2, Lhx3, Lhx4, Lhx5, Lhx6, Lhx8, Lhx9, Liat1, Limch1, Lin7a, Lingo1, Lingo3, Lipg, Tbx1,
Llgl2, Lmo1, Lmo2, Lmx1a, Lmx1b, LOC545291, Lonrf2, Lonrf3, Lox, Loxl1, Lrat, Lratd1, Lrrn4, Lrfn5, Lrg1, Lrig1, Lrp2, Lrp8, Lrrc10b, Lrrc26, Lrrc4, Lrrc4b, Lrrc7, Lrrfip1, Lrrn2,
Lrrtm1, Ltb4r2, Ltbp2, Ltk, Lxn, Ly6h, Lyl1, Lypd1, Lypd6b, Mab21l1, Mab21l2, Macir, Mael, Maf, Mafb, Magi2, Maml3, Mamld1, Man1a, Man1c1, Map3k5, Map6, Mapk11, Mapk15, Mapre2,
Ebf3, Mapt, Mark4, Matcap1, Matn4, Mcam, Mcc, Mcidas, Mctp1, Mcub, Mdfi, Mdga1, Mdga2, Mecom, Med10, Mef2c, Megf11, Meioc, Meis1, Meis2, Meox2, Mesp1, Metrn, Metrnl, Mettl3,
Mfhas1, Mfsd2a, Mfsd6, Mga, Mgll, Miat, Mid2, Mixl1, Mkln1, Mkx, Mllt3, Mlxipl, Mmp15, Mmp9, Mn1, Mnx1, Mpped1, Mras, Mroh5, Mrpl17, Mrpl39, Mrps33, Msc, Msx1, Msx2,
Msx3, Mtcl3, Mtres1, Myb, Myh7b, Myo5b, Myod1, Mypop, Myrip, Mzb1, N28178, N4bp2l1, Nab2, Nags, Nanos2, Nat8l, Nav1, Nav2, Nbea, Ncam1, Ncan, Ncs1, Ndn, Ndnf, Ndrg4,
Nebl, Necab2, Nefh, Nefl, Nefm, Negr1, Nell1, Nell2, Nes, Neto1, Neurl1b, Neurl3, Neurod2, Neurog1, Neurog2, Neurog3, Nfatc1, Nfe2l3, Nfia, Nfib, Nfil3, Nfix, Ngef, Nhlh2, Nhlrc4,
Nicol1, Nin, Nkd1, Nkx1-2, Nkx2-1, Nkx2-2, Nkx2-3, Nkx2-4, Nkx2-5, Nkx2-6, Nkx2-9, Nkx3-2, Nkx6-1, Nkx6-2, Nkx6-3, Nlgn1, Nlgn2, Nlrp6, Nmnat2, Nod1, Nog, Myc, Nol4, Nol4l, Notum,
Npas1, Npas2, Npas3, Npnt, Nppc, Npr1, Npr2, Npr3, Nptx1, Nptx2, Nptxr, Npy, Nr2e1, Nr2f1, Nr2f2, Nr3c2, Nr4a2, Nr4a3, Nr5a1, Nrarp, Nrbp2, Nrcam, Nrg3, Nrn1, Nrp1,
Nrp2, Nrxn1, Nrxn2, Nsg1, Nt5e, Ntf3, Ntm, Ntn1, Ntn4, Ntng1, Ntng2, Ntrk1, Ntrk2, Ntrk3, Ntsr1, Nup58, Nxph1, Nxph3, Nxph4, Nyx, Oaz1, Obsl1, Ocln, ODZ1, ODZ3,
Olfm2, Olig1, Olig2, Olig3, Onecut1, Onecut2, Onecut3, Opcml, Oplah, Oprd1, Or11m3, Id3, Or2i1, Osbp2, Osbpl6, Osmr, Osr1, Osr2, Ostm1, Otop1, Otp, OTTMUSG00000000185, OTTMUSG00000008445, OTTMUSG00000015750, OTTMUSG00000015829,
Otub1, Otx1, Otx2, Ovol1, Ovol2, Oxt, Oxtr, P2ry1, P3h2, P3h4, P4ha1, Pak6, Palm3, Panx1, Panx2, Pappa, Papss1, Papss2, Paqr4, Paqr9, Pard6b, Parp12, Parp8, Pax1, Pax2,
Pax3, Pax5, Pax6, Pax6os1, Pax7, Pax8, Pax9, Pbx3, Pcdh1, Pcdh10, Pcdh17, Pcdh19, Pcdh7, Pcdh8, Pcdha10, Pcdha5, Pcdhac2, Pcdhga10, Pcdhga11, Pcdhga12, Pcdhgb4, Pcdhgb5, Pcdhgb6, Pcdhgb7, Pced1b,
Pcgf5, Pde10a, Pde1b, Pde3a, Pde3b, Pde4a, Pde5a, Pde6b, Pde8a, Pde8b, Pde9a, Pdgfa, Pdgfb, Pdgfra, Pdlim2, Pdx1, Pdzrn3, Peg10, Peg12, Penk, Pex2, Pfdn4, Pgcka1, Pgr, Phf19,
Phlda2, Phldb1, Phospho1, Phox2a, Phox2b, Pianp, Pigz, Pip4k2a, Pisd-ps2, Pitpnm3, Pitx1, Pitx2, Pitx3, Pkdcc, Pknox2, Pkp1, Plagl1, Plcl1, Plcl2, Pld1, Pld5, Plec, Plekhg3, Plekhh3, Plk5,
Pllp, Plppr5, Plrg1, Plvap, Plxna4, Plxnc1, Plxnd1, Pnma8b, Podn, Podxl, Polg, Rbp4, Polr2f, Popdc3, Pou3f1, Pou3f2, Pou3f3, Pou3f4, Pou4f1, Pou4f2, Pou4f3, Pou6f1, Ppa1, Ppara, Pparg,
Ppm1h, Ppm1l, Ppp1r13b, Ppp1r15b, Ppp1r16b, Ppp1r1b, Ppp1r3d, Ppp1r9b, Ppp2r2c, Pramel1, Prdm1, Prdm12, Prdm13, Prdm14, Prdm16, Prdm6, Prickle1, Prima1, Prkag2, Prkce, Prkch, Prkg1, Prkg2, Rax, Prlhr,
Prok2, Prom1, Prox1, Prph, Prr15, Prr16, Prr18, Prr5l, Prr7, Prrt1, Prrt4, Prrx1, Prss12, Prss16, Prtg, Psd, Psd2, Psmd1, Psmd14, Ptbp3, Ptch1, Ptchd1, Ptf1a, Ptger3, Ptger4,
Pth1r, Pth2, Pthlh, Ptpn3, Ptpn5, Ptprd, Ptprj, Ptprm, Ptprt, Ptpru, Ptx3, PUNC, Pura, Pwwp2b, Pxdc1, Pmp22, Pygo1, Rab15, Rab20, Rab3a, Rab6b, Rabac1, Rac3, Raet1a, Rai1,
Rai2, Ralyl, Rap1gap2, Rapgef3, Rapgef5, Rasd2, Rasef, Rasgef1c, Rasgrf1, Rasgrf2, Rasip1, Rasl10a, Rasl10b, Rassf1, Rassf10, Rassf2, Rassf5, Rb1cc1, Rbm17, Rbm28, Rbpjl, Reln, Rem1, Repin1, Ret,
Rfk, Rftn1, Rfx4, Rgl3, Rgma, Rgmb, Rgs10, Rgs20, Rgs7bp, Rgs9bp, Rhbdl3, Rhbg, Rhcg, Rhobtb1, Rhoq, Rhpn1, Rims1, Rin3, Ripor2, Ripply2, Rnf150, Rnf182, Rnf207, Rnf220, Rnf39,
Robo4, Ropn1, Rpp40, Rprml, Rps6ka4, Rreb1, Rspo1, Rspo2, Rspo3, Rtkn, Rtn4r, Rtn4rl1, Rtn4rl2, Rufy4, Runx1, Runx1t1, Runx3, Rusc1, Rxfp3, Rybp, Ryr2, Cabp1, S1pr5, Sall3, Samd4,
Samd5, Samhd1, Satb1, Scarf2, Scn4b, Scn5a, Scrt1, Scube1, Scube3, Sdc3, Sdk1, Sdk2, Sel1l3, Sema3f, Sema4c, Sema5a, Sema5b, Sema6a, Sema6b, Sema6c, Sema7a, Sertad4, Sez6, Sez6l, Sf3b5,
Sfmbt2, Sfrp1, Sfrp2, Sfrp5, Sp5, Sfxn3, Sgcb, Sgcd, Sgk3, Sgpp1, Sgpp2, Sh2b2, Sh3gl3, Sh3rf3, Shank3, Shc3, Shc4, She, Shh, Shisa2, Shisa3, Shisa6, Shmt2, Shox2, Shroom1,
Shtn1, Siah2, Sidt1, Siglec15, Sim1, Sim2, Six1, Six2, Six3os1, Six6, Skida1, Skor1, Skor2, Slc13a5, Slc16a11, Slc16a2, Slc16a8, Slc17a6, Slc18a3, Slc1a2, Slc22a12, Slc22a23, Slc22a3, Slc22a7, Slc24a2,
Slc24a3, Slc24a4, Slc26a4, Slc2a13, Slc30a2, Slc30a3, Slc32a1, Slc35d3, Slc35e4, Slc35f1, Slc35f6, Slc38a10, Slc39a8, Slc41a2, Slc43a1, Slc44a5, Slc45a3, Slc4a4, Slc52a3, Slc5a5, Slc60a1, Slc66a2, Slc6a11, Slc6a17, Slc6a2,
Slc6a20a, Slc6a5, Slc7a10, Slc8a1, Slc8a3, Slc9a2, Slco2a1, Slco2b1, Slco3a1, Slco5a1, Slit1, Slit2, Slit3, Slitrk5, Smad2, Smad5, Smad6, Smad9, Smarca2, Smarcd3, Smc3, Smoc2, Smpd3, Smug1, Snap91,
Snca, Sned1, Snhg6, Snord15b, Sntb1, Snx33, Sobp, Sod3, Sorbs3, Sorcs3, Sost, Sowaha, Sowahb, Sowahd, Sox1, Sox11, Sox13, Sox17, Sox18, Sox21, Sox3, Sox30, Sox4, Sox6, Sox7,
Sox8, Sox9, Sp6, Sp7, Sp8, Sp9, Spata3, Spats2l, Speer4a1, Speg, Sphk1, Spock2, Spon1, Spsb4, Sptbn2, Srcin1, Srd5a2, Srek1, Srms, Srsf4, Ssbp2, Sstr1, Sstr2, Sstr4, St3gal1,
St6gal2, St6galnac5, St8sia2, St8sia3, St8sia5, St8sia6, Stc2, Stk39, Stox2, Strbp, Stx6, Stxbp6, Supt3, Svep1, Syne2, Synm, Sypl2, Syt12, Syt2, Syt3, Syt6, T, Tac1, Tacstd2, Tafa2,
Tafa5, Tal1, Tbc1d1, Tbc1d24, Tbc1d4, Tbca, Tbkbp1, Tbr1, Tbx15, Tbx18, Tbx2, Tbx20, Tbx21, Tbx3, Tbx4, Tbx5, Tbxa2r, Tcf21, Tchhl1, Tcl1, Tdrd6, Tenm4, Tent5c, Tesc, Tex46,
Tfap2a, Tfap2b, Tfap2c, Tfap2d, Tfap2e, Tgfb1, Tgfb2, Tgfbr3, Thbd, Them6, Thpo, Thrb, Tiam2, Tifa, Tigd5, Tlcd4, Tlk2, Tll1, Tll2, Tlnrd1, Tlx1, Tlx2, Tlx3, Tm6sf1, Tmcc3,
Tmco5b, Tmeff2, Tmem121, Tmem121b, Tmem132c, Tmem132d, Tmem132e, Tmem151a, Tmem151b, Tmem158, Tmem163, Tmem170, Tmem174, Tmem178, Tmem198, Tmem229a, TMEM28, Tmem33, Tmem53, Tmem59l, Tmem63a, Tmtc1, Tnfaip2, Tnfrsf11a, Tnfrsf13c,
Tnfrsf25, Tnfsf11, Tnrc18, Tnxb, Tox, Tox2, Tox3, Tpbg, Tpd52l1, Tpm1, Tpp1, Tprg1l, Trabd, Trappc6a, Trhde, Trhr2, Tril, Trim47, Trim62, Trim9, Trio, Trp73, Trpc3, Tsga10, Tshz1,
Tshz3, Tspoap1, Ttc6, Ttc9b, Tulp1, Twist1, Twist2, Txnl1, Tyms, Ubash3b, Ube2m, Ubox5, Ucn, Unc5a, Unc5b, Unc5c, Unc5d, Uncx, UNKNOWN, Urad, Ush1g, Ust, Uts2r, Uvssa, Vash1,
Vash2, Vav3, Vax1, Vax2os, Vcan, Vgll2, Vgll4, Vipr1, Vldlr, Vrtn, Vsig8, Vstm2b, Vstm2l, Vsx1, Vsx2, Vwa2, Vwa5b2, Vwc2, Wars1, Wdr54, Whrn, Wiz, Wnk2, Wnt1, Wnt10a,
Wnt10b, Wnt11, Wnt16, Wnt2, Wnt2b, Wnt3, Wnt3a, Wnt4, Wnt5a, Wnt5b, Wnt6, Wnt7a, Wnt7b, Wnt8b, Wnt9a, Wnt9b, Wrn, Wscd1, Wt1, Xkr4, Xlr, Yaf2, Ythdf1, Zbtb16, Zbtb43,
Zbtb7b, Zbtb7c, Zc3hav1, Zdhhc14, Zdhhc2, Zeb2, Zfhx4, Zfp212, Zfp316, Zfp319, Zfp322a, Zfp36l3, Zfp385b, Zfp423, Zfp46, Zfp467, Zfp503, Zfp516, Zfp521, Zfp536, Zfp579, Zfp64, Zfp697, Zfp703, Zfp711,
Zfp775, Zfp800, Zfp804a, Zfpm1, Zfpm2, Zfta, Zhx2, Zic1, Zic2, Zic4, Zic5, Zkscan2, Zmiz1, Znrf4, Zswim6, Zwint

Study: PMID:22325148
